Organism: Danio rerio
Source: Alliance of Genome Resources disease annotations
Evidence codes: IEA electronic annotation

Associated genes (7):
- cacna1c (calcium voltage-gated channel subunit alpha1 C): implicated via orthology, IEA based on CACNA1C (Hsa), Cacna1c (Mmu), Cacna1c (Rno), egl-19 (Cel)
- cacna1da (calcium voltage-gated channel subunit alpha1 Da): implicated via orthology, IEA based on egl-19 (Cel)
- cacna1db (calcium voltage-gated channel subunit alpha1 Db): implicated via orthology, IEA based on egl-19 (Cel)
- cacna1fa (calcium voltage-gated channel subunit alpha1 Fa): implicated via orthology, IEA based on egl-19 (Cel)
- cacna1fb (calcium voltage-gated channel subunit alpha1 Fb): implicated via orthology, IEA based on egl-19 (Cel)
- cacna1sa (calcium voltage-gated channel subunit alpha1 Sa): implicated via orthology, IEA based on egl-19 (Cel)
- cacna1sb (calcium voltage-gated channel subunit alpha1 Sb): implicated via orthology, IEA based on egl-19 (Cel)

Disease: Timothy syndrome
A syndrome characterized by cardiac, hand/foot, facial, and neurodevelopmental features that has material basis in heterozygous mutation in the CACNA1C gene on chromosome 12p13.33. The two forms are type 1 (classic) and type 2, a rare form that has material basis in mutations in a transcript variant of the CACNA1C gene.
Identifier: DOID:0060173
Synonyms: long QT syndrome with syndactyly; TS
Parent terms: is a autosomal dominant disease; is a syndactyly; is a autistic disorder; is a long QT syndrome
